actin filament bundle
Macaca mulatta, Gene Ontology annotations

An assembly of actin filaments that are on the same axis but may be oriented with the same or opposite polarities and may be packed with different levels of tightness.

Identifier: GO:0032432
Parent terms: is a cellular anatomical structure; part of actin cytoskeleton
Child terms with annotated genes: contractile actin filament bundle (64)
Aspect: cellular component
Evidence codes: IBA biological aspect of ancestor; IEA electronic annotation

Genes annotated directly (7):
- DIAPH3 (diaphanous related formin 3): is active in, IEA
- LCP1 (lymphocyte cytosolic protein 1): is active in, IBA | located in, IEA
- MARCKS (myristoylated alanine rich protein kinase C substrate): is active in, IBA | located in, IEA
- PLS1 (plastin 1): is active in, IBA
- RFLNA (refilin A): is active in, IBA | located in, IEA
- RFLNB (refilin B): is active in, IBA
- VIL1 (villin 1): located in, IEA

Further genes annotated to more specific terms (63):
FHOD1, MYL9, GAS2L2, TLNRD1, MYL12B, AFAP1, CORO1B, PDLIM1, DST, SEPTIN9, PPP1R12A, TPM3, LPP, CNN2, LUZP1, VANGL2, SEPTIN7, FHL3, PDLIM5, SEPTIN11, SH2B2, ACTN1, MYH14, PXN, EVL,
SYNPO2, BLOC1S6, DAAM1, XIRP2, ABLIM3, DIXDC1, TRIP6, LDB3, PPP1R12C, ASB2, PDLIM3, MYLK, PGM5, FSCN1, TEK, FBLIM1, FAM107A, LIMCH1, SHROOM4, MYH10, ABLIM1, PPP1R12B, GAS2L1, PDLIM2, FERMT2,
ACTA1, CERS5, ZYX, PDLIM4, NEBL, PALLD, A0A5F8A7I1, MST1R, SIPA1L3, DCTN4, MYH9, MYH6, PDLIM7
